# ER to Golgi ceramide transport (GO:0035621)

Organism: Mus musculus
Source: miEAA, GO Annotations indirect mature

microRNAs (12):
- mmu-miR-181a-5p
- mmu-miR-181b-5p
- mmu-miR-181c-5p
- mmu-miR-181d-5p
- mmu-miR-1953
- mmu-miR-26a-5p
- mmu-miR-297a-5p
- mmu-miR-3100-5p
- mmu-miR-340-5p
- mmu-miR-34b-5p
- mmu-miR-450b-3p
- mmu-miR-582-5p
